GO term: positive regulation of brown fat cell differentiation
Species: Rattus norvegicus
Database: Gene Ontology annotations
Description: Any process that increases the rate, frequency, or extent of brown fat cell differentiation. Brown fat cell differentiation is the process in which a relatively unspecialized cell acquires specialized features of a brown adipocyte, an animal connective tissue cell involved in adaptive thermogenesis. Brown adipocytes contain multiple small droplets of triglycerides and a high number of mitochondria.
Identifier: GO:0090336
Parent terms: is a positive regulation of fat cell differentiation; is a regulation of brown fat cell differentiation
Regulates: positively regulates brown fat cell differentiation
Aspect: biological process
Evidence codes: IBA biological aspect of ancestor; IEA electronic annotation; ISO sequence orthology; ISS sequence or structural similarity

Genes annotated directly (11):
- Metrnl (meteorin-like, glial cell differentiation regulator): involved in, ISS; IBA; IEA; ISO
- Mecom (MDS1 and EVI1 complex locus): acts upstream of or within, ISO
- Sox13 (SRY-box transcription factor 13): involved in, ISO
- Pim1 (Pim-1 proto-oncogene, serine/threonine kinase): involved in, ISS; IEA; ISO
- Napepld (N-acyl phosphatidylethanolamine phospholipase D): involved in, ISS; ISO
- Ptgs2 (prostaglandin-endoperoxide synthase 2): involved in, ISO
- Prdm16 (PR/SET domain 16): acts upstream of or within, ISO | involved in, IEA
- Tfe3 (transcription factor binding to IGHM enhancer 3): involved in, ISO
- Mapk14 (mitogen activated protein kinase 14): acts upstream of or within, ISO
- Hnrnpu (heterogeneous nuclear ribonucleoprotein U): involved in, ISS; ISO
- Fndc5 (fibronectin type III domain containing 5): involved in, ISS; IBA; IEA; ISO

Genes annotated directly: involved in, IEA; ISO (7):
Bmp7, Cbx4, Ffar4, Rreb1, Six1, Vstm2a, Zbtb7b
